Transcription factor: FOXF1 (forkhead box F1)
Species: Homo sapiens
Database: ChEA3 tissue library, liver
Content: genes co-expressed with the factor in samples of this tissue

Co-expressed genes (300):
SFRP1 FOXD1 ANO4 TBX2 TWIST2 FOXL1 RP11-404P21.8 TMEM35A AK5 CHN1 LPAR1 TRHDE LGALS1 TPM2 IL11 HOXB5 PIANP CAMK1G HIC1 TSHZ3 GREM1 TBX5 CHRM2 CD44 GLI2
CEND1 CBARP CSDC2 CORO2B DKK3 HMGN2P3 MARCHF4 UCHL1 GLT8D2 LCE2A RGMB PPM1AP1 NALF1 GALNT5 CLIP3 CTB-14A14.2 UQCRFS1P2 TIMP2 TUBA1A GJA3 HMGA1P1 MAP1A INA SMIM43 APCDD1L
WNT5B FGF2 PAMR1 MYLKP1 LOXL1 FMN2 TAGLN3 GS1-184P14.2 ITGB1 PXDN HMGN2P6 SYT11 RTN4 PDE5A RPL41P2 CALU CACNG7 SCARA3 ACTG2 HMGN2P31 TRPA1 AL022397.1 ACTR3P2 SMAD3 FJX1
EPHB2 LRRC17 PARVA PGM5P4 ADAM19 FRMD6 PLPPR4 EYA4 RP11-82H13.2 LTBP1 VASN NTM PCDH18 NCS1 RGS20 CKAP4 SHANK1 SYNC PCDHGC3 DNAI3 TRIM62 WLS SEMA7A EFEMP2 HOXB6
TCEAL7 AP000936.1 BDKRB1 SOCS5 CAVIN3 MICOS10P3 TAGLN ABCC1 BDNF SHC3 GLIS1 MRGPRF CAVIN4 BDKRB2 ARMC9 MYLK COL1A1 TMEM158 VIM KCNK2 PRDM8 DIRAS1 HOXA5 TMTC1 RPL7AP28
TWSG1 CDKN1A EMILIN1 F2R ZNF469 ITGA2 C14orf132 NIPAL3 CPT1C NES PCDHGA11 MYL9 NID2 FMN1 PALLD CTHRC1 ADAMTSL1 AC007919.18 FAP ANXA5 KIRREL1 PCDHGA12 GPR176 FZD2 LTBP2
GPSM1 DDR2 PCDHGB5 AC008522.1 PRSS12 VEGFC MAMDC2 ADGRB2 IGFBP6 PEA15 TNFRSF11B CDK15 ANGPTL2 NXPE3 NPPC MAP4 TPBG SLC6A15 ARHGAP23 DZIP1 CD248 COL6A1 LRRN4CL C11orf87 MDGA1
EHD2 CNIH2 NUDT11 CSPG4 SYDE1 SNCB DLX2 SGCB EDIL3 ATP6V0CP3 CAVIN1 HBEGF TMEM244 COL12A1 REEP2 HTR7P1 LAYN FHOD1 ADGRA2 HRH1 SEPTIN11 F2RL2 VAT1L CNTNAP1 NGF
P3H3 TPM4 UACA FZD6 MTCL3 GPX8 SIX1 ALDH1L2 RRAD GAS6 SH3PXD2A PKM SV2A TMEM237 FGF5 NFIX HSPB6 DNAJC18 RP11-989E6.13 SCARF2 CCDC85B SEMA3A TNFRSF19 SKI AXL
RASD2 TRBV5-8 PDLIM4 KITLG GAL3ST4 RTL6 RPL24P7 RNF112 FZD7 HOXB2 TRAM2 RP11-466G12.2 DRP2 COL1A2 PCDHGB7 RP11-382N13.3 ARMCX2 SGIP1 GDF5 CTF1 GNA12 DACT1 PRNP AC091654.7 FKBP9
RAI14 AC079776.4 RPL10AP2 UBTD1 NACAD KIAA0408 CCDC136 NAV1 CLUHP10 LRRC8C RP11-1166P10.1 MICAL2 FOXC2 CDH13 PKD2 MRC2 DSEL AC006987.4 ZEB1 PHLDB1 FAM171A2 RP11-73M18.2 PAPPA KRTAP1-5 CHPF2
LOXL2 DBIL5P FAM131B POPDC1 C10orf55 CHCHD3P2 NPTX1 ACTN1 RP11-598D12.4 ITPRIP AP2M1 FAIM2 LARP6 TENM4 FOXF2 PCDHGB3 KIRREL3 PCOTH GNAI2 COL5A2 ZNF804A PIP5K1C PCDHGA4 DCC SSC5D
